pca3
Homo sapiens, Harmonizome dataset GeneRIF Biological Term Annotations

Set type: biological term
Association: gene-biological term associations from literature-supported statements describing functions of genes
Measurement: association by literature curation

Genes (9):
- ERG (ETS transcription factor ERG)
- KLK15 (kallikrein related peptidase 15)
- KLK2 (kallikrein related peptidase 2)
- KLK3 (kallikrein related peptidase 3)
- MSMB (microseminoprotein beta)
- PCA3 (prostate cancer associated 3)
- PRUNE2 (prune homolog 2 with BCH domain)
- PSCA (prostate stem cell antigen)
- TMPRSS2 (transmembrane serine protease 2)
